Organism: Mus musculus (genes given as human orthologs)
Source: Harmonizome dataset MPO Gene-Phenotype Associations
Set type: phenotype
Association: gene-phenotype associations from phenotyping studies of knockout mice
Measurement: association by various assays depending on phenotype

Genes (84):
- ADD2 (adducin 2)
- ALAS2 (5'-aminolevulinate synthase 2)
- ANK1 (ankyrin 1)
- AP2A2 (adaptor related protein complex 2 subunit alpha 2)
- AP4E1 (adaptor related protein complex 4 subunit epsilon 1)
- ATP4A (ATPase H+/K+ transporting subunit alpha)
- B2M (beta-2-microglobulin)
- BCS1L (BCS1 ubiquinol-cytochrome c reductase complex chaperone)
- BTBD9 (BTB domain containing 9)
- CAND2 (cullin associated and neddylation dissociated 2 (putative))
- CBS (cystathionine beta-synthase)
- CCKBR (cholecystokinin B receptor)
- CEBPB (CCAAT enhancer binding protein beta)
- CP (ceruloplasmin)
- CYBRD1 (cytochrome b reductase 1)
- DDHD1 (DDHD domain containing 1)
- EHD1 (EH domain containing 1)
- EPB41 (erythrocyte membrane protein band 4.1)
- EPB42 (erythrocyte membrane protein band 4.2)
- EPO (erythropoietin)
- ERFE (erythroferrone)
- EXOC6 (exocyst complex component 6)
- F10 (coagulation factor X)
- FBXL5 (F-box and leucine rich repeat protein 5)
- FBXO7 (F-box protein 7)
- FOXP3 (forkhead box P3)
- FXN (frataxin)
- GAST (gastrin)
- GATA1 (GATA binding protein 1)
- GFAP (glial fibrillary acidic protein)
- GLMP (glycosylated lysosomal membrane protein)
- HAMP (hepcidin antimicrobial peptide)
- HEPH (hephaestin)
- HFE (homeostatic iron regulator)
- HJV (hemojuvelin BMP co-receptor)
- HK1 (hexokinase 1)
- HMOX1 (heme oxygenase 1)
- HMOX2 (heme oxygenase 2)
- HNF4A (hepatocyte nuclear factor 4 alpha)
- HP (haptoglobin)
- HPX (hemopexin)
- HYAL2 (hyaluronidase 2)
- IL10 (interleukin 10)
- IREB2 (iron responsive element binding protein 2)
- JAK2 (Janus kinase 2)
- KCNE2 (potassium voltage-gated channel subfamily E regulatory subunit 2)
- KCNN4 (potassium calcium-activated channel subfamily N member 4)
- KDM7A (lysine demethylase 7A)
- KLF1 (KLF transcription factor 1)
- LTF (lactotransferrin)
- MAPKAPK2 (MAPK activated protein kinase 2)
- MYO10 (myosin X)
- NFE2L2 (NFE2 like bZIP transcription factor 2)
- NGFR (nerve growth factor receptor)
- NPTN (neuroplastin)
- PEDS1 (plasmanylethanolamine desaturase 1)
- PICALM (phosphatidylinositol binding clathrin assembly protein)
- PITX3 (paired like homeodomain 3)
- PKLR (pyruvate kinase L/R)
- PRDM4 (PR/SET domain 4)
- PRDX2 (peroxiredoxin 2)
- PRKAG1 (protein kinase AMP-activated non-catalytic subunit gamma 1)
- RHAG (Rh associated glycoprotein)
- RHCE (Rh blood group CcEe antigens)
- SLC11A2 (solute carrier family 11 member 2)
- SLC25A4 (solute carrier family 25 member 4)
- SLC31A1 (solute carrier family 31 member 1)
- SLC38A10 (solute carrier family 38 member 10)
- SLC39A2 (solute carrier family 39 member 2)
- SLC40A1 (solute carrier family 40 member 1)
- SPIC (Spi-C transcription factor)
- SPTA1 (spectrin alpha, erythrocytic 1)
- SPTB (spectrin beta, erythrocytic)
- STEAP3 (STEAP3 metalloreductase)
- TF (transferrin)
- TFR2 (transferrin receptor 2)
- TFRC (transferrin receptor)
- TK1 (thymidine kinase 1)
- TMPRSS6 (transmembrane serine protease 6)
- TRIB1 (tribbles pseudokinase 1)
- TRPC3 (transient receptor potential cation channel subfamily C member 3)
- TTC7A (tetratricopeptide repeat domain 7A)
- UMOD (uromodulin)
- UROS (uroporphyrinogen III synthase)

Gene list: abnormal iron level
any anomaly in the concentrations of the metallic element that normally occurs in the heme of hemoglobin, myoglobin, transferrin, ferritin, and iron-containing porphyrins and is an essential component of enzymes such as catalase, peroxidase, and various cytochromes (Mammalian Phenotype Ontology, MP_0001770)
Link: http://www.informatics.jax.org/searches/Phat.cgi?id=MP:0001770
